Toll-like receptor 7 (TLR7)
Therapeutic Target Database, successful target

Gene: TLR7
Synonyms: Toll-like receptor 7
Class: Toll-like receptor
Function: Key component of innate and adaptive immunity. TLRs (Toll-like receptors) control host immune response against pathogens through recognition of molecular patterns specific to microorganisms. TLR7 is a nucleotide-sensing TLR which is activated by single-stranded RNA. Acts via MYD88 and TRAF6, leading to NF-kappa-B activation, cytokine secretion and the inflammatory response (By similarity).

Drugs by highest clinical status
Approved: Imiquimod (agonist); Hydroxychloroquine (antagonist)
Phase 2a: ANA773 (agonist)
Phase 2: LOXORIBINE (agonist); GSK2245035 (modulator); AZD-8848 (agonist); Isatoribine (agonist); GS-9620 (modulator); PF-4878691 (agonist); IMO-3100 (modulator); Resiquimod (modulator); Afimetoran
Phase 1/2: BNT411; DSP-0509; NKTR-262
Phase 1: RG7854; RG6115; LHC165; DV-1179 (modulator); MEDI9197 (agonist); CPG 52364 (antagonist); CV8102
Discontinued in Phase 1/2: IM0-8400 (antagonist)
Discontinued in Phase 1: ANA-975 (agonist)
Terminated: IPH-3201 (modulator)
Investigative: TMX-202 (agonist); TMX-30X (agonist); TMX-201
